hsa-miR-515-5p
Homo sapiens, Harmonizome dataset TargetScan Predicted Conserved microRNA Targets

Link: http://www.targetscan.org/cgi-bin/targetscan/vert_70/targetscan.cgi?mirg=hsa-miR-515-5p
Set type: microRNA
Association: target gene-microRNA associations predicted using conserved miRNA seed sequences
Measurement: association by computational motif search

Genes (488):
KCND2 FGFR2 CA4 GATAD2B SLC35A3 BORA CDH26 CAB39 LRRC32 RMDN2 SUMO2 SLC28A3 SLTM SPECC1 CASK ST8SIA1 LRRC10B RFX8 OLFML2B NXPE4 RSBN1 BAG1 POLA2 POU2F1 NOTCH2
CERT1 ULK2 ARK2N NRP2 UBE2B TMEM242 BMPR1B KIAA1671 EBF4 N4BP2 DIPK1A NRAS CTNNBIP1 ABLIM1 LCOR MARCKS VCPIP1 ZFPM2 ETF1 CLEC14A ISL1 NFIB ANKEF1 PTGER4 PTGER2
CCP110 SLITRK3 OAS2 EEIG2 TPM3 MTHFD1L PGAP1 RAP2C NEK9 BEND6 FGF12 ZNF655 RPP14 MATR3 RAVER2 CLCF1 RNF169 HRCT1 BMPR2 MTURN NKAPD1 G3BP2 AJAP1 TRPC6 CSNK1G1
CHRDL1 ARHGEF3 PIK3CG DNAAF9 CACNA1A GRIA4 MTF2 SLC22A15 FUT9 ZBTB44 TMEM164 PDGFRA OPHN1 ZNF248 ARMC1 RCOR2 FAM219B SRGAP2 NUS1 RBL2 MAP4K4 RASGRP2 TXNDC12 HDLBP JARID2
ATXN7L3B PARVA ELAVL2 TIPRL IL13RA1 ADAMDEC1 LMX1A ZNF365 SDR16C5 ITPRIP USP37 CCDC32 HNRNPC RAB2A SHCBP1 SLF2 TOMM20 CNOT6L DOCK3 KCNJ5-AS1 AFF4 RAB8A CYP19A1 CHRD PPP4R3B
TMEM135 ITPKB AUTS2 ZNF207 DGKD BICRAL HRK RTF1 CCNYL1 TM9SF4 OPA1 RDH11 HSPA13 ID3 RAP1B SLC4A4 CDCA7 SLC6A14 BMP8B SPOPL SETD5 COX18 EPC2 CASC3 PPP1R9A
DNPEP SEMA3E SAMD12 LHFPL4 C9orf72 PKHD1 YTHDF2 ALG9 HNRNPUL1 GLIS3 RBM14 IKBKB FOSL2 SETDB2 MTF1 TAOK3 HOXC10 PRDM7 NAA11 RBMS2 ANOS1 ESR1 RYBP MAPRE1 CFAP44
TMEM263 CARF KCNE3 AAR2 SPRY1 RGS7BP KLF6 KCNK10 MKLN1 ATP6V0A2 OTULIN UBE2K PEX2 CYLD GNB4 DLD EMP2 BCAS4 ADGRF4 CARD6 ABRA CLIP2 PLAAT5 MRPL42 NIBAN1
FHDC1 TRIM44 FLVCR1 TBX4 MLF1 PGBD5 CENPBD1P LYZL1 ATP8B4 AMBRA1 MTPN LUZP6 MAPRE2 SCLT1 THSD4 CLSPN ELL CAMKK1 CLDN2 RIMS1 VEZF1 MEF2D ARX RAB9A KDM7A
WNT2 ZFP36L1 TCEA3 SERTAD1 UBXN4 TUFM LRRN2 MTR SP4 TFAP2B CADM2 RBM33 HEY2 UBE2F SMC1A DUSP3 IPMK CACNA2D2 ZFY NYAP2 TCEANC2 GFRA2 TCAF1 BAG5 EIF4B
ELN NHERF4 KALRN DNAJB12 DTX1 SETBP1 RBBP5 EFNA3 IMPACT CCNT2 KCTD7 SYNGR2 PTPRM MON2 NAV1 PRKCG CDRT4 NT5C2 ITGAL EPN2 IL16 PLEK2 OTUD7B UBE2H IL1R1
FBXO45 KPNA1 GANAB PPP2R2A VWA5A GPT2 RBM17 NCS1 TRAPPC6B IL6R RAE1 CD3G ADAM10 RWDD4 FKTN LIN28A SAR1A PKD2 BRD3 BEND4 PANK1 RETREG3 PARM1 TBX21 TRIM13
AKAP1 CTSB PSME3 COPS2 RSPO1 CDYL2 MTMR9 PSKH1 NDC1 ERF STRN FRMPD4 LDLRAD4 CPN2 KRT76 MSI1 BTG2 MYNN ATAD2B NMNAT2 NXN MN1 LUC7L2 CCDC170 HP1BP3
LAMTOR3 SYT6 ST3GAL3 BMPR1A NFATC4 LUZP2 MORN4 NDP NFE2L1 SLC30A8 USP24 TSPAN3 PAG1 ELAVL3 ETV1 DMP1 UNC5C SGPL1 UBE2D3 FAM199X STRIP2 ACVR2B SP8 CBLL1 NR3C1
KCNN3 C1orf21 APLN FUT4 JCHAIN CREBZF ST8SIA2 ARID3B DDX3X CPEB2 CLN8 KLF3 ZNF322 GADD45B ZNF526 MRPL30 MTDH PDE5A DCX SUDS3 RBM12 HNRNPU TNRC6C TMEM41A DDHD1
AADACL3 MED1 DPF3 PODXL ABCG4 SLC9A2 SYNGR1 ABHD2 GDI1 DCBLD2 ADCY5 PODN DLG2 PLAGL2 DNAL1 DGCR2 SEZ6L HS2ST1 FSTL1 JADE2 ADAT2 TENT4A POM121C POM121 RAD23B
SPOCK1 KLF14 RPS6KA3 GOLT1B SV2B PRTG CADM3 PTGER3 MLLT6 GABRB3 ONECUT2 DIXDC1 CILK1 RAB3IP LMO4 NKD1 ABI2 RUNX1T1 PHF21A PLA2G12A ILDR2 PAX5 TTC28 PRR3 KIAA1549
TVP23C-CDRT4 AHCYL2 SLC5A12 USP46 PLA2G4E GOLGA3 IGSF9B PRKAB2 LPIN2 ZFTA SLC25A36 GPR26 TFCP2L1 NALF2 NFIA SLC7A11 ZNHIT6 SLC31A1 NPNT GTPBP1 DPY19L3 CLSTN2 ZNF385A TMOD2 PKNOX2
TMTC3 TMEM127 PITPNM3 TTC33 BSN TMEM229B MCTS1 MAP3K2 ANKRD52 C2orf72 EVI5 TMEM33 FAM20B DBT DCP2 SYNJ2 RIMOC1 NT5DC3 LRATD2 F11R TET3 MTX3 RTL10 IRAK3 SRSF1
IGF2BP1 CCNG2 EHF FBXO44 KIAA1549L MBNL3 TP53INP2 NEMP1 ABL2 C20orf203 SLITRK4 ISY1 OPCML
